# autosomal dominant isolated macrothrombocytopenia 2

Organism: Saccharomyces cerevisiae S288C
Source: Alliance of Genome Resources disease annotations
Evidence codes: IEA electronic annotation

A thrombocytopenia that is characterized by the finding of low platelet numbers and abnormally large platelets with irregular shapes that has material basis in heterozygous mutation in the TUBA8 gene on chromosome 22q11.

Associated genes (1):
- TUB1 (alpha-tubulin TUB1): implicated via orthology, IEA based on TUBA8 (Hsa)

Identifier: DOID:0060995
Synonyms: Isolated Macrothrombocytopenia 2, Autosomal Dominant; MACTHC2; TUBA8-RELATED CONDITION
Parent terms: is a autosomal dominant disease; is a Isolated Macrothrombocytopenia
